Transcription factor: FOXD4L3 (forkhead box D4 like 3)
Species: Homo sapiens
Database: ChEA3 tissue library, fibroblast
Content: genes co-expressed with the factor in samples of this tissue

Co-expressed genes (300):
LTA, NUTM2B, DDN, SESN2, ALLC, C20orf204, KIFC2, MAZ, AMH, TCAP, SBF1, ZNF768, ATF4, TLR9, KDM5C, ODF4, FKBP8, PKMP3, ADGRB2, OR11M1P, ZKSCAN8P2, WDR38, GDI1, CCDC116, SLC23A2,
RNF40, BRINP3, CTC-479C5.6, CALM3, NCR3, NCDN, NUTM2D, IL17F, BBC3, FOXK1, CTRB1, CH507-9B2.1, PITPNM1, AC011999.1, MAP3K10, ZNF703, DHX30, ITPR1, VN1R110P, DPPA2P4, TMEM259, DLX1, RAB44, CDK16, KRTAP5-2,
LBX1, PSD, LRP1B, DUSP26, MAPK8IP3, IRF2BP1, ADGRB3, GOLGA2P7, MFN2, SLC22A17, CRY2, NEURL4, CX3CR1, NBL1, SLAIN1, SUPT5H, DUSP8, APBB1, NRXN2, DLX2, IGLV9-49, GTPBP1, LUZP4, SCAMP5, CDK5R1,
TSSK5P, FAM53B, KIF5C, KRTAP19-1, ASPNAT, TRIL, CYMP, IP6K1, PI4KA, GAK, RP11-472B18.1, BRINP1, PODXL2, BRSK1, RIMBP2, BRD2, KRTAP10-1, CHRNB2, DTX3, HAPLN2, TTBK1, OR5S1P, CHD5, ZSWIM8, PIK3R1,
HMX1, WRNIP1, NCAM2, ASB10, GPR174, AL589743.1, ZDHHC11B, STRN4, ATRNL1, MSH4, TAOK2, FOXO6, DCAF8, MST1, AKAP8L, RP11-113K21.3, HOXB4, ZNF598, PPP1R15A, C20orf202, EVI5L, BARHL2, RARB, DMRT3, THRA,
AC009014.3, SUGP2, TOM1L2, RHOB, DOCK3, SALL4P6, KCNJ4, NRSN1, NLRP9, ITGAM, WDR82, ZNF316, THSD7A, PDX1, DIPK1B, CPNE4, CLUH, RXFP4, CYFIP2, OVOL3, TMEM132A, TRDV3, SNAP91, LONP1, DCLK1,
ZFTRAF1, FAM50A, SNAP25, BICD1P1, TMEM100, GDF11, SNRNP70, CHST11, EFCAB8, RPS2, INSM2, LRP3, PPP1R37, SGK2, PDXP, SNPH, HIP1R, NR1D1, DUSP15, HEY1, IGF1, DRC11L, FAM171A2, IGFALS, NCOA1,
AC012078.2, CDX2, EFNA3, HOMER2P2, FOXK2, LMO1, AMBN, PPM1L, FBXO10, OSM, VN1R11P, CAMK4, ATP6V0E2, MLLT6, DDX24, SCAP, KLC2, HS6ST3, ATP2B3, ZNF503, GRK2, RP11-666A1.4, ZFTA, CPSF7, ASCL5,
RPL31P57, MAGEA2, ACAP3, SIAH3, SPATA31F1, CLCN4, NKX2-5, AEN, GPC5, PKD1, LLNLR-271C9.1, NSMF, HECTD4, GPRIN3, LY6G6F, TRAJ33, FBXL21P, PRPF19, BCL2L1, FZD1, PKN1, TMEM95, COL25A1, DADB-110M10.7, XXBAC-BPG32J3.19,
TTC24, RNF224, DRC1, GBX1, DVL1, CLPTM1, TEDDM2P, ABHD17A, GRIA2, KIDINS220, RPL15P4, SMCR8, H1-0, UBTFL6, INSYN1, ROBO1, FBXL19, FAM168B, ATP6V0A1, PAGE2, EWSR1, OR5B1P, NCAM1, PRRC2B, SLC4A10,
MARK2, GTF3C1, ZBTB7B, EEF2, DHH, ESRRA, HR, TRIM9, REPIN1, USP20, KIAA0513, RUSC2, ARHGAP39, FBLL1, PPP1R10, RABEP1, RRAGD, CT47A11, ZNF609, YBX1, GLYR1, CACNA1I, ABHD8, POU4F1, YWHAG,
SENP3, RAP1GAP, YPEL4, U2AF2, RABL6, DDX17, PPP2R1A, RELL2, MTA2, ADD1, SH3GLB2, ABCD2, FAM168A, SUSD4, SMG5, GBF1, CLSTN3, EIF4H, ADGRL1, PIK3R2, SCRIB, MED24, LZTR1, PRRT4, REXO1
